# HS3ST3A1

Organism: Homo sapiens
Source: Harmonizome dataset NURSA Protein-Protein Interactions
Set type: interacting protein
Association: protein-protein associations by co-occurrence of proteins in complexes recovered using IP-MS
Measurement: protein complex by immuno-precipitation followed by mass spectrometry

heparan sulfate (glucosamine) 3-O-sulfotransferase 3A1. Heparan sulfate biosynthetic enzymes are key components in generating a myriad of distinct heparan sulfate fine structures that carry out multiple biologic activities. The enzyme encoded by this gene is a member of the heparan sulfate biosynthetic enzyme family. It is a type II integral membrane protein and possesses heparan sulfate glucosaminyl 3-O-sulfotransferase activity. The sulfotransferase domain of this enzyme is highly similar to the same domain of heparan sulfate D-glucosaminyl 3-O-sulfotransferase 3B1, and these two enzymes sulfate an identical disaccharide. This gene is widely expressed, with the most abundant expression in liver and placenta. [provided by RefSeq, Dec 2014] (NCBI Entrez Gene Database, 9955)

Genes (5):
- RTF2 (replication termination factor 2)
- RAB5C (RAB5C, member RAS oncogene family)
- H4C1 (H4 clustered histone 1)
- PFAS (phosphoribosylformylglycinamidine synthase)
- XXYLT1 (xyloside xylosyltransferase 1)

Link: http://www.ncbi.nlm.nih.gov/gene/9955
